microRNA set: SCN3A
Species: Homo sapiens
Database: miEAA, miRTarBase mature

microRNAs (3):
hsa-miR-1-3p, hsa-miR-335-5p, hsa-miR-124-3p
